Gene list: Negative Regulation of DNA Replication (GO:0008156)
Species: Homo sapiens
Database: Enrichr library GO Biological Process 2026
Set type: genes annotated to a Gene Ontology biological process
Resource: http://www.geneontology.org/

Genes (19):
ATR, CDC6, CDT1, CUL2, ELOB, ELOC, ENPP7, GDF2, GMNN, GTPBP4, LRR1, PDS5A, RAD17, RBX1, S100A11, SLFN11, TERF1, TSPYL2, WAPL
